# pulmonary fibrosis and/or bone marrow failure, Telomere-related, 3

Organism: Homo sapiens
Source: GenCC gene-disease validity submissions

Genes (1):
- RTEL1 (regulator of telomere elongation helicase 1): strong (autosomal dominant, Ambry Genetics); strong (autosomal dominant, Labcorp Genetics (formerly Invitae)) PMID:25607374 PMID:25848748; strong (autosomal dominant, PanelApp Australia) PMID:15210109 PMID:19461895; definitive (semidominant, ClinGen) PMID:21097466 PMID:23329068

Identifier: MONDO:0014613
